Gene set: nmnat1
Species: Homo sapiens
Database: Harmonizome dataset GeneRIF Biological Term Annotations
Description: nicotinamide nucleotide adenylyltransferase 1. This gene encodes an enzyme which catalyzes a key step in the biosynthesis of nicotinamide adenine dinucleotide (NAD). The encoded enzyme is one of several nicotinamide nucleotide adenylyltransferases, and is specifically localized to the cell nucleus. Activity of this protein leads to the activation of a nuclear deacetylase that functions in the protection of damaged neurons. Mutations in this gene have been associated with Leber congenital amaurosis 9. Alternative splicing results in multiple transcript variants. Pseudogenes of this gene are located on chromosomes 1, 3, 4, 14, and 15. [provided by RefSeq, Jul 2014] (NCBI Entrez Gene Database, 64802)
Set type: biological term
Association: gene-biological term associations from literature-supported statements describing functions of genes
Measurement: association by literature curation

Genes (10):
ABCA4 CHM CNGB3 NMNAT1 NMNAT2 NMNAT3 PARP1 RP1 SIRT1 USH2A
